Organism: Homo sapiens
Source: Harmonizome dataset GeneRIF Biological Term Annotations
Set type: biological term
Association: gene-biological term associations from literature-supported statements describing functions of genes
Measurement: association by literature curation

Genes (18):
- ACE (angiotensin I converting enzyme)
- ACHE (acetylcholinesterase (Yt blood group))
- ADRB2 (adrenoceptor beta 2)
- AHR (aryl hydrocarbon receptor)
- AHRR (aryl hydrocarbon receptor repressor)
- ALB (albumin)
- AR (androgen receptor)
- ARG2 (arginase 2)
- CFTR (CF transmembrane conductance regulator)
- CSF2 (colony stimulating factor 2)
- CXCR2 (C-X-C motif chemokine receptor 2)
- ESR1 (estrogen receptor 1)
- ESR2 (estrogen receptor 2)
- GGT2P (gamma-glutamyltransferase 2, pseudogene)
- GSTM1 (glutathione S-transferase mu 1)
- GSTP1 (glutathione S-transferase pi 1)
- GSTT1 (glutathione S-transferase theta 1)
- TF (transferrin)

Set: pollutants
